Organism: Sus scrofa
Source: Gene Ontology annotations
Aspect: biological process
Evidence codes: IEA electronic annotation

Genes annotated directly (2):
- SCRIB (scribble planar cell polarity protein): involved in, IEA
- ZDHHC7 (zinc finger DHHC-type palmitoyltransferase 7): involved in, IEA

Further genes annotated to more specific terms (5):
CDC42, MYO9A, RHOA, SH3BP1, SYNE4

GO term: polarized epithelial cell differentiation
The process in which a relatively unspecialized cell acquires specialized features of a polarized epithelial cell. The polarized epithelial cell can be any of the cells within an epithelium where the epithelial sheet is oriented with respect to the planar axis.
Identifier: GO:0030859
Parent terms: is a epithelial cell differentiation; part of morphogenesis of a polarized epithelium
Child terms with annotated genes: establishment of epithelial cell apical/basal polarity (5)
